Organism: Homo sapiens
Source: GenCC gene-disease validity submissions

Genes (1):
- CELSR1 (cadherin EGF LAG seven-pass G-type receptor 1): supportive (autosomal dominant, Orphanet) PMID:26855770 PMID:31215153

Disease: CELSR1-related late-onset primary lymphedema
Identifier: MONDO:0035499
